Organism: Homo sapiens
Source: miEAA, miRTarBase mature

microRNAs (1):
hsa-miR-296-5p

microRNA set: WNK4
